Organism: Bos taurus
Source: Gene Ontology annotations
Aspect: biological process
Evidence codes: IEA electronic annotation

Genes annotated directly (1):
- NR4A3 (nuclear receptor subfamily 4 group A member 3): involved in, IEA

GO term: positive regulation of mast cell activation by Fc-epsilon receptor signaling pathway
An Fc-epsilon receptor signaling pathway that results in the change in morphology and behavior of a mast cell resulting from exposure to a cytokine, chemokine, soluble factor, or to (at least in mammals) an antigen which the mast cell has specifically bound via IgE bound to Fc-epsilonRI receptors.
Identifier: GO:0038097
Synonyms: Fc epsilon RI-dependent mast cell activation; Fc epsilon RI-mediated mast cell activation; positive regulation of mast cell activation by Fc-epsilon receptor signalling pathway
Parent terms: is a Fc receptor mediated stimulatory signaling pathway; is a positive regulation of mast cell activation; is a Fc-epsilon receptor signaling pathway
